Keratosis pilaris
Homo sapiens, Human Phenotype Ontology gene annotations

An anomaly of the hair follicles of the skin that typically presents as small, rough, brown folliculocentric papules distributed over characteristic areas of the skin, particularly the outer-upper arms and thighs.

Identifier: HP:0032152
Synonyms: Carpet tack sign; Chicken skin; Follicular keratosis; Follicular keratotic plug; Follicular plugging; Hyperkeratosis pilaris
Parent terms: is a Abnormal skin morphology

Genes with this phenotype in their diseases (37):
- WNT10A (Wnt family member 10A): odonto-onycho-dermal dysplasia (OMIM:257980)
- COL12A1 (collagen type XII alpha 1 chain): Myopathic Ehlers-Danlos syndrome (ORPHA:536516, occasional); Bethlem muscular dystrophy (ORPHA:610, occasional)
- LZTR1 (leucine zipper like post translational regulator 1): Noonan syndrome 10 (OMIM:616564, 1/13)
- TRAF7 (TNF receptor associated factor 7): cardiac, facial, and digital anomalies with developmental delay (OMIM:618164, 3/42)
- LRP1 (LDL receptor related protein 1): keratosis pilaris atrophicans (OMIM:604093, 4/4); Keratosis follicularis spinulosa decalvans (ORPHA:2340, frequent)
- NRAS (NRAS proto-oncogene, GTPase): Noonan syndrome 6 (OMIM:613224, 4/9)
- KRT16 (keratin 16): palmoplantar keratoderma, nonepidermolytic, focal 1 (OMIM:613000)
- PGM2L1 (phosphoglucomutase 2 like 1): neurodevelopmental disorder with hypotonia, dysmorphic facies, and skin abnormalities (OMIM:620191, 3/4)
- ODC1 (ornithine decarboxylase 1): neurodevelopmental disorder with alopecia and brain abnormalities (OMIM:619075, 1/4); Global developmental delay-alopecia-macrocephaly-facial dysmorphism-structural brain anomalies syndrome (ORPHA:544488, occasional)
- SMAD4 (SMAD family member 4): Myhre syndrome (OMIM:139210, 1/1)
- BRAF (B-Raf proto-oncogene, serine/threonine kinase): cardiofaciocutaneous syndrome 1 (OMIM:115150, 7/13)
- TUFT1 (tuftelin 1): woolly hair-skin fragility syndrome (OMIM:620415, 6/9)
- FLG (filaggrin): autosomal dominant ichthyosis vulgaris (OMIM:146700)
- GJA1 (gap junction protein alpha 1): autosomal dominant palmoplantar keratoderma and congenital alopecia (OMIM:104100, 2/2); Autosomal dominant palmoplantar keratoderma and congenital alopecia (ORPHA:1010, frequent)
- MBTPS2 (membrane bound transcription factor peptidase, site 2): keratosis follicularis spinulosa decalvans, X-linked (OMIM:308800); Keratosis follicularis spinulosa decalvans (ORPHA:2340, frequent)
- RAF1 (Raf-1 proto-oncogene, serine/threonine kinase): Noonan syndrome 5 (OMIM:611553, 2/23)
- SOS1 (SOS Ras/Rac guanine nucleotide exchange factor 1): Noonan syndrome 4 (OMIM:610733, 9/17)
- RECQL (RecQ like helicase): RECON progeroid syndrome (OMIM:620370, 1/3)
- COL6A3 (collagen type VI alpha 3 chain): Bethlem muscular dystrophy (ORPHA:610, occasional)
- SREBF1 (sterol regulatory element binding transcription factor 1): hereditary mucoepithelial dysplasia (OMIM:158310, 7/7)
- MARS1 (methionyl-tRNA synthetase 1): trichothiodystrophy 9, nonphotosensitive (OMIM:619692, 1/1)
- GNB2 (G protein subunit beta 2): neurodevelopmental disorder with hypotonia and dysmorphic facies (OMIM:619503, 1/12)
- CARD14 (caspase recruitment domain family member 14): familial pityriasis rubra pilaris (OMIM:173200)
- ZNF750 (zinc finger protein 750): seborrhea-like dermatitis with psoriasiform elements (OMIM:610227)
- COL6A1 (collagen type VI alpha 1 chain): Bethlem myopathy 1A (OMIM:158810, 1/1); Bethlem muscular dystrophy (ORPHA:610, occasional)
- KDF1 (keratinocyte differentiation factor 1): ectodermal dysplasia 12, hypohidrotic/hair/tooth/nail type (OMIM:617337, 5/6)
- SOS2 (SOS Ras/Rho guanine nucleotide exchange factor 2): Noonan syndrome 9 (OMIM:616559, 3/5)
- SHOC2 (SHOC2 leucine rich repeat scaffold protein): Noonan syndrome-like disorder with loose anagen hair 1 (OMIM:607721, 8/25)
- COL6A2 (collagen type VI alpha 2 chain): Bethlem muscular dystrophy (ORPHA:610, occasional)
- NLRP1 (NLR family pyrin domain containing 1): recurrent respiratory papillomatosis (OMIM:618803, 2/2); corneal intraepithelial dyskeratosis-palmoplantar hyperkeratosis-laryngeal dyskeratosis syndrome (OMIM:615225, occasional)
- MAP2K2 (mitogen-activated protein kinase kinase 2): cardiofaciocutaneous syndrome 1 (OMIM:115150, 7/13); cardiofaciocutaneous syndrome 4 (OMIM:615280, 5/9)
- GTPBP2 (GTP binding protein 2): Jaberi-Elahi syndrome (OMIM:617988, 2/10)
- HEPHL1 (hephaestin like 1): pili torti-developmental delay-neurological abnormalities syndrome (OMIM:261990, 1/1)
- SAT1 (spermidine/spermine N1-acetyltransferase 1): Keratosis follicularis spinulosa decalvans (ORPHA:2340, frequent)
- KRAS (KRas proto-oncogene, GTPase): cardiofaciocutaneous syndrome 1 (OMIM:115150, 7/13)
- KRT86 (keratin 86): monilethrix-1 (OMIM:158000)
- MAP2K1 (mitogen-activated protein kinase kinase 1): cardiofaciocutaneous syndrome 3 (OMIM:615279); cardiofaciocutaneous syndrome 1 (OMIM:115150, 7/13)

Genes in whose patients this phenotype was looked for and not seen (2):
- KRT74 (keratin 74): autosomal dominant wooly hair (OMIM:194300, 0/14)
- GTPBP1 (GTP binding protein 1): neurodevelopmental disorder with characteristic facial and ectodermal features and tetraparesis 1 (OMIM:620888, 0/2)
